Organism: Homo sapiens
Source: Alliance of Genome Resources disease annotations
Evidence codes: IAGP association of genotype and phenotype; IEA electronic annotation

Associated genes (2):
- ERCC3 (ERCC excision repair 3, TFIIH core complex helicase subunit): implicated, IAGP PMID:9012405
- GTF2H5 (general transcription factor IIH subunit 5): implicated via orthology, IEA based on gtf-2H5 (Cel)

Further genes annotated to more specific terms (10):
- TARS2 (threonyl-tRNA synthetase 2, mitochondrial)
- GTF2E2 (general transcription factor IIE subunit 2)
- CLDN10 (claudin 10)
- MPLKIP (M-phase specific PLK1 interacting protein)
- TARS3 (threonyl-tRNA synthetase 3)
- ERCC2 (ERCC excision repair 2, TFIIH core complex helicase subunit)
- AARS1 (alanyl-tRNA synthetase 1)
- TARS1 (threonyl-tRNA synthetase 1)
- RNF113A (ring finger protein 113A)
- MARS1 (methionyl-tRNA synthetase 1)

Disease: trichothiodystrophy
A syndrome characterized by sparse, brittle, sulfur-deficient hair that is easily broken and in more severe cases delayed development, significant intellectual disability, and recurrent infections.
Identifier: DOID:0111866
Synonyms: ichthyosiform erythroderma with hair abnormality and mental and growth retardation; PIBIDS Syndrome; Pollitt syndrome; Trichothiodystrophies; trichothiodystrophy syndrome; trichothiodystrophy syndromes
Parent terms: is a syndrome; is a Skin Abnormalities; is a Genetic Skin Diseases; is a Multiple Abnormalities
Child terms with annotated genes: HELIX syndrome (1); nonphotosensitive trichothiodystrophy (8); photosensitive trichothiodystrophy (3)
